Organism: Mus musculus
Source: DIANA-TarBase v9

Targets supported by HITS-CLIP (7):
- H4c16 (H4 histone 16)
- Hbegf (heparin-binding EGF-like growth factor)
- Heg1 (heart development protein with EGF-like domains 1)
- Nup210 (nucleoporin 210)
- Rasal3 (RAS protein activator like 3)
- Tmem33 (transmembrane protein 33)
- Zeb1 (zinc finger E-box binding homeobox 1)

Targets supported by qCLASH (1):
Tmem38b

microRNA: mmu-miR-3060-3p
